Organism: Rattus norvegicus
Source: Rat Genome Database disease ontology annotations
Evidence codes: ISO sequence orthology; ISS sequence or structural similarity

Genes annotated directly (2):
- Tyrobp (transmembrane immune signaling adaptor Tyrobp): ISO from OMIM; ISO from ClinVar PMID:10888890; ISO from CTD PMID:17430113; 1 more
- Trem2 (triggering receptor expressed on myeloid cells 2): ISO from CTD; ISO from ClinVar PMID:12925681

Disease: Nasu-Hakola disease
A syndrome that is characterized by progressive presenile dementia and recurrent bone fractures due to polycystic osseous lesions of the lower and upper extremities that has material basis in homozygous mutation in the TYRO protein tyrosine kinase binding protein (TYROBP) gene on chromosome 19q13 or homozygous mutation in the triggering receptor expressed on myeloid cells 2 (TREM2) gene on chromosome 6p21.
Identifier: DOID:0090112
Synonyms: brain-bone-fat disease; NHD; PLO-SL; PLOSL; PLOSL1; polycystic lipomembranous osteodysplasia with sclerosing leukoencephalopathy
Parent terms: is a syndrome; is a subacute sclerosing panencephalitis; is a Polycystic Lipomembranous Osteodysplasia with Sclerosing Leukoencephaly
